skin papilloma
Mus musculus, Alliance of Genome Resources disease annotations

A skin benign neoplasm that is composed of epithelial cells and a fibrous stalk.

Identifier: DOID:3178
Synonyms: cutaneous papilloma; papilloma of skin; verruca; verrucas; wart; warts
Parent terms: is a Human papillomavirus infectious disease; is a papilloma; is a Benign Skin Neoplasms, Epithelial; is a Viral Skin Diseases
Child terms with annotated genes: WHIM syndrome 1 (1); anogenital venereal wart (39); epidermodysplasia verruciformis (5)
Evidence codes: IEA electronic annotation

Associated genes (2):
- Tlr2 (toll-like receptor 2): marker via orthology, IEA based on TLR2 (Hsa)
- Ccl20 (C-C motif chemokine ligand 20): marker via orthology, IEA based on CCL20 (Hsa)

Further genes annotated to more specific terms (43):
- Cib1 (calcium and integrin binding 1)
- Ctla4 (cytotoxic T-lymphocyte-associated protein 4)
- Cxcr4 (C-X-C motif chemokine receptor 4)
- Foxp3 (forkhead box P3)
- Ifna1 (interferon alpha 1)
- Ifna11 (interferon alpha 11)
- Ifna12 (interferon alpha 12)
- Ifna13 (interferon alpha 13)
- Ifna14 (interferon alpha 14)
- Ifna15 (interferon alpha 15)
- Ifna16 (interferon alpha 16)
- Ifna2 (interferon alpha 2)
- Ifna4 (interferon alpha 4)
- Ifna5 (interferon alpha 5)
- Ifna6 (interferon alpha 6)
- Ifna7 (interferon alpha 7)
- Ifna9 (interferon alpha 9)
- Ifnab (interferon alpha B)
- Il10 (interleukin 10)
- Il12b (interleukin 12b)
- Il2 (interleukin 2)
- Il21 (interleukin 21)
- Il4 (interleukin 4)
- Il6 (interleukin 6)
- Il7 (interleukin 7)
- Klrk1 (killer cell lectin-like receptor subfamily K, member 1)
- Myd88 (myeloid differentiation primary response gene 88)
- Ncr1 (natural cytotoxicity triggering receptor 1)
- Pdcd1 (programmed cell death 1)
- Ptpn11 (protein tyrosine phosphatase, non-receptor type 11)
- Ptpn6 (protein tyrosine phosphatase, non-receptor type 6)
- Rhoh (ras homolog family member H)
- Serpinf1 (serine (or cysteine) peptidase inhibitor, clade F, member 1)
- Tgfb1 (transforming growth factor, beta 1)
- Tlr3 (toll-like receptor 3)
- Tlr4 (toll-like receptor 4)
- Tlr7 (toll-like receptor 7)
- Tlr8 (toll-like receptor 8)
- Tlr9 (toll-like receptor 9)
- Tmc6 (transmembrane channel-like gene family 6)
- Tmc8 (transmembrane channel-like gene family 8)
- Tnf (tumor necrosis factor)
- Tnfrsf18 (tumor necrosis factor receptor superfamily, member 18)
